# receptor clustering (GO:0043113)

Organism: Danio rerio
Source: FishEnrichr library GO Biological Process GeneRIF Predicted zscore
Set type: genes predicted for the term from their co-expression with genes already linked to it

Genes (97):
- actc2 (actin, alpha, cardiac muscle 2)
- actn2b (actinin, alpha 2b)
- acvrl1 (activin A receptor like type 1)
- aqp1a.1 (aquaporin 1 (Colton blood group) a, tandem duplicate 1)
- aqp8a.1 (aquaporin 8a, tandem duplicate 1)
- avpr1aa (arginine vasopressin receptor 1Aa)
- bmp10 (bone morphogenetic protein 10)
- cav1 (caveolin 1)
- cdc14aa (cell division cycle 14Aa)
- cdh2 (cadherin 2, type 1, N-cadherin (neuronal))
- cdh5 (cadherin 5)
- cldn5a (claudin 5a)
- dll4 (delta like canonical Notch ligand 4)
- dtnba (dystrobrevin, beta a)
- dusp6 (dual specificity phosphatase 6)
- edn1 (endothelin 1)
- ednraa (endothelin receptor type Aa)
- egfl7 (EGF like domain multiple 7)
- elovl4b (ELOVL fatty acid elongase 4b)
- eng (endoglin)
- epas1b (endothelial PAS domain protein 1b)
- erg (ETS transcription factor ERG)
- esama (endothelial cell adhesion molecule a)
- etsrp (ETS1-related protein)
- flt1 (fms related receptor tyrosine kinase 1)
- gadd45ab (growth arrest and DNA damage inducible alpha b)
- gapdh (glyceraldehyde-3-phosphate dehydrogenase)
- gas6 (growth arrest specific 6)
- gata4 (GATA binding protein 4)
- gata5 (GATA binding protein 5)
- gja10b (gap junction protein alpha 10 b)
- gna12a (G protein subunit alpha 12a)
- guca1ab.1 (guanylate cyclase activator 1Ab.1)
- heg1 (heart development protein with EGF like domains 1)
- hey2 (hes related family bHLH transcription factor with YRPW motif 2)
- hlx1 (H2.0 like homeo box 1)
- hs3st3l (heparan sulfate (glucosamine) 3-O-sulfotransferase 3-like)
- hspb11 (heat shock protein, alpha-crystallin-related, b11)
- hspb7 (heat shock protein family B (small) member 7)
- igfbp1a (insulin like growth factor binding protein 1a)
- il6st (interleukin 6 cytokine family signal transduce)
- inhbb (inhibin subunit beta B)
- itga5 (integrin subunit alpha 5)
- jam3b (junctional adhesion molecule 3b)
- kank3 (KN motif and ankyrin repeat domains 3)
- kcnh6a (potassium voltage-gated channel subfamily H member 6a)
- kdr (kinase insert domain receptor (a type III receptor tyrosine kinase))
- kdrl (kinase insert domain receptor like)
- klf6a (KLF transcription factor 6a)
- ldb3a (LIM domain binding 3a)
- lrrc39 (leucine rich repeat containing 39)
- macf1a (microtubule actin crosslinking factor 1a)
- mcamb (melanoma cell adhesion molecule b)
- mef2ca (myocyte enhancer factor 2ca)
- mical2a (microtubule associated monooxygenase, calponin and LIM domain containing 2a)
- msna (moesin a)
- msrb3 (methionine sulfoxide reductase B3)
- mustn1b (musculoskeletal, embryonic nuclear protein 1b)
- myo18ab (myosin XVIIIA b)
- myo1cb (myosin Ic, paralog b)
- myo1ea (myosin IEa)
- ndrg1b (N-myc downstream regulated 1b)
- nkx2-5 (NK2 homeobox 5)
- nme2a (NME/NM23 nucleoside diphosphate kinase 2a)
- notch1b (notch receptor 1b)
- nppb (natriuretic peptide B)
- opn1lw1 (opsin 1 (cone pigments), long-wave-sensitive, 1)
- opn4.1 (opsin 4.1)
- pde6c (phosphodiesterase 6C, cGMP-specific, cone, alpha prime)
- pgk1 (phosphoglycerate kinase 1)
- popdc1 (popeye domain cAMP effector 1)
- popdc2 (popeye domain cAMP effector 2)
- ppp2r3a (protein phosphatase 2, regulatory subunit B'', alpha)
- prnpa (prion protein a (Kanno blood group))
- rbm24a (RNA binding motif protein 24a)
- rbp3 (retinol binding protein 3)
- rho (rhodopsin)
- rhol (rhodopsin, like)
- rnf207b (ring finger protein 207b)
- rock2a (rho-associated, coiled-coil containing protein kinase 2a)
- sema6d (semaphorin 6D)
- socs3a (suppressor of cytokine signaling 3a)
- sox18 (SRY-box transcription factor 18)
- tbx20 (T-box transcription factor 20)
- tbx5a (T-box transcription factor 5a)
- tgfb2 (transforming growth factor, beta 2)
- tgfb3 (transforming growth factor, beta 3)
- tie1 (tyrosine kinase with immunoglobulin-like and EGF-like domains 1)
- tmem88a (transmembrane protein 88 a)
- tnfrsf1a (tumor necrosis factor receptor superfamily, member 1a)
- tnnt2a (troponin T type 2a (cardiac))
- tpm4a (tropomyosin 4a)
- trim63a (tripartite motif containing 63a)
- trpv4 (transient receptor potential cation channel, subfamily V, member 4)
- uqcrb (ubiquinol-cytochrome c reductase binding protein)
- vdac2 (voltage-dependent anion channel 2)
- zeb1b (zinc finger E-box binding homeobox 1b)
